Organism: Macaca mulatta
Source: Gene Ontology annotations
Aspect: molecular function
Evidence codes: IBA biological aspect of ancestor; IEA electronic annotation

Genes annotated directly (1):
- LYPD6 (LY6/PLAUR domain containing 6): enables, IBA; IEA

Genes annotated directly: enables, IBA (6):
- A0A5F7ZDP3
- LY6G6F (lymphocyte antigen 6 family member G6F)
- LY6H (lymphocyte antigen 6 family member H)
- LYNX1 (Ly6/neurotoxin 1)
- LYPD1 (LY6/PLAUR domain containing 1)
- SLURP2 (secreted LY6/PLAUR domain containing 2)

GO term: acetylcholine receptor inhibitor activity
Binds to and stops, prevents or reduces the activity of an acetylcholine receptor.
Identifier: GO:0030550
Parent terms: is a signaling receptor inhibitor activity; is a acetylcholine receptor regulator activity
